# BUTABARBITAL SODIUM

Organism: Homo sapiens
Source: DGIdb

Targets (16):
- GABRB3 (gamma-aminobutyric acid type A receptor subunit beta3): positive modulator; ChEMBL
- GABRG1 (gamma-aminobutyric acid type A receptor subunit gamma1): positive modulator; ChEMBL
- GABRG2 (gamma-aminobutyric acid type A receptor subunit gamma2): positive modulator; ChEMBL
- GABRG3 (gamma-aminobutyric acid type A receptor subunit gamma3): positive modulator; ChEMBL
- GABRA6 (gamma-aminobutyric acid type A receptor subunit alpha6): positive modulator; ChEMBL
- GABRQ (gamma-aminobutyric acid type A receptor subunit theta): positive modulator; ChEMBL
- GABRD (gamma-aminobutyric acid type A receptor subunit delta): positive modulator; ChEMBL
- GABRE (gamma-aminobutyric acid type A receptor subunit epsilon): positive modulator; ChEMBL
- GABRA1 (gamma-aminobutyric acid type A receptor subunit alpha1): positive modulator; ChEMBL
- GABRA5 (gamma-aminobutyric acid type A receptor subunit alpha5): positive modulator; ChEMBL
- GABRA2 (gamma-aminobutyric acid type A receptor subunit alpha2): positive modulator; ChEMBL
- GABRA4 (gamma-aminobutyric acid type A receptor subunit alpha4): positive modulator; ChEMBL
- GABRP (gamma-aminobutyric acid type A receptor subunit pi): positive modulator; ChEMBL
- GABRB1 (gamma-aminobutyric acid type A receptor subunit beta1): positive modulator; ChEMBL
- GABRB2 (gamma-aminobutyric acid type A receptor subunit beta2): positive modulator; ChEMBL
- GABRA3 (gamma-aminobutyric acid type A receptor subunit alpha3): positive modulator; ChEMBL
